positive regulation of cardiac vascular smooth muscle cell differentiation
Gallus gallus, Gene Ontology annotations

Any process that activates or increases the frequency, rate or extent of cardiac vascular smooth muscle cell differentiation.

Identifier: GO:2000724
Synonyms: positive regulation of heart vascular smooth muscle cell differentiation
Parent terms: is a positive regulation of vascular associated smooth muscle cell differentiation; is a positive regulation of cardiocyte differentiation; is a regulation of cardiac vascular smooth muscle cell differentiation
Regulates: positively regulates cardiac vascular smooth muscle cell differentiation
Aspect: biological process
Evidence codes: IEA electronic annotation

Genes annotated directly (1):
- GPER1 (G protein-coupled estrogen receptor 1): involved in, IEA
